Organism: Homo sapiens
Source: ChEA3 tissue library, skin
Content: genes co-expressed with the factor in samples of this tissue

Co-expressed genes (300):
PROP1, TNP2, CTD-2358C21.2, UBQLN1P1, TSPY13P, COX6B1P2, RP4-630C24.1, CTA-369K23.1, CLUHP1, TSPY1, IGHV1OR16-1, KLF2P3, ENPP7P9, RP11-81A1.8, IGHD3-16, AC016696.1, RP5-1014O16.9, WFDC9, RP11-529A4.12, RP11-88L20.1, RP5-1014O16.1, OPN1LW, SPAG11A, RPS12P10, RBMY2XP,
RP11-627K11.5, RP11-232A1.2, AC005626.3, CAPNS1P1, AC079325.6, AP005242.1, RP1-13D10.2, RP11-1379J22.7, OR8I1P, RP11-688D15.2, ARAFP1, RP11-131M6.3, VENTXP7, C7orf33, MTCO1P52, ASB10, CTC-369M3.1, FKBP4P8, RP11-399L7.3, REG3A, SLC25A20P1, RP11-386M24.5, RTP1, MARK2P14, OR2A12,
HBBP1, SAGE4P, RP11-393N21.1, IRF5P1, MEP1AP4, RP11-775E10.1, OR4A13P, RP11-8L8.1, TRPC6P1, OR5G1P, RP11-294C11.7, FGF21, FEM1AP4, CELA1, IL31, RP11-203M5.6, TBATA, MTCO2P32, OR10D5P, RP5-1025A1.2, RP11-747H12.1, RP11-632K21.6, SIGLECL1, REG1A, RP11-598O8.1,
PABPC1P8, GPR139, MTCO1P30, TSPY11P, RP11-597A11.3, SBK3, OR5J1P, CTC-422A18.1, MRPS16P2, RP11-548K12.5, OR1P1, CEACAM20, RPS29P26, RPL6P5, AP000889.1, AC017028.1, OR2T7, CD177P1, RP11-432M8.5, AC026369.1, LCNL1, MMP26, PGBD4P1, GP9, WASF1P1,
OR2M5, RP1-202I21.3, DUX4L52, CICP8, ATP5F1AP4, SIGLEC28P, ZNF847P, OR5B2, AF146191.8, TRPC7, CACNG3, USP17L11, MTND4P2, CICP24, NXPE2P1, CRIPTOP5, RP11-438O11.1, CH507-9B2.2, RP11-14I2.2, KRT18P16, SLC29A4P2, NBPF21P, LL22NC03-84E4.13, SRMP1, RP11-146P2.1,
IGHVIV-44-1, NANOS2, LL22NC03-23C6.15, RP11-419N10.5, TSPY8, AC136616.3, CDC14C, OR8D4, GRPEL2P3, OR10C1, CEACAMP5, OR13A1, RP11-670N15.2, IGKV2-23, MOXD2P, YBX1P5, RP3-406A7.1, OR8K2P, TUBA5P, CTRB1, RP11-12A20.8, PRR23D1, CICP17, RP3-369A17.2, IMMP1LP3,
NDUFA3P6, ABHD17AP8, RP11-147B8.4, PHB1P20, DUX4L16, RP11-478C6.1, Z95704.3, SALL1P1, ATP6V1G1P2, OR2L9P, PTBP1P, CH507-254M2.6, TKTL2, RP11-361M10.3, PRR23D2, OR5T2, TLR9, IGHV3-76, GPR152, USP17L10, CDK2AP2P2, CTC-260E6.7, SPANXN1, RP11-432M8.21, AC026150.6,
RP11-310K10.1, RP11-504E21.1, VN1R32P, SIX6, MC3R, FAM90A24, HTR3C, RP11-321E2.6, AC018865.5, CACNG2, RP11-665E10.1, ITIH1, AC006335.6, LINGO4, IGKV1D-37, CTB-60E11.11, CLUHP5, KRT125P, CTD-2267D19.7, NPAP1P7, PPP1R10P1, ANHX, RP11-432M8.4, RP11-812E19.12, GABRB2,
OR6Y1, RP1-298M8.1, RP11-960H2.1, RBMY1A1, TTTY25P, RP11-1315F8.2, OPALIN, CDY2B, CTD-2557P19.4, RP11-1236K1.8, NBEAP1, OR56A4, GLDCP1, IGKV2D-14, RNASEH1P1, TRBV15, OR2AE1, KCNK10, CIB3, ARF1P1, CT476828.21, CT476828.5, TSPY12P, C20orf173, RP11-40B20.1,
OR7E93P, TUBB7P, IL25, RP11-91K8.4, RP11-45H22.1, REG3G, HEATR9, DMP1, NXPH3, AC018712.2, RP11-368M16.6, OR52Y1P, RP11-472G23.3, CDY7P, CA5AP1, RP11-92C4.4, RP11-293F5.8, RHO, HNRNPA1P9, REG4, MUC2, OR5AN2P, HNRNPA3P5, MRPS31P1, OR3B1P,
RP11-567B20.2, OR7E96P, CKS1BP5, ANKRD60, CCDC87, OR5AP2, MESP1, RP11-1100L3.4, GOLGA8Q, HTR6, RP11-134E15.1, PRSS29P, RP11-274J2.1, OR13Z1P, RP11-97I14.1, ATG3P1, ISM2, RETNLB, RP11-441G8.1, OPN4, ARHGAP23P1, RP11-449D8.3, AC109344.1, RP11-368J21.4, RP11-429O2.1,
FAM27E4, AC114755.3, CNBD1, AC117947.1, OR2V1, RP11-986E7.2, RP11-632K20.6, ALOX15P2, ZNRF2P2, SHC2, BPIFA4P, AC079780.3, NDUFA3P3, EVX1, RP11-420K14.2, PGA4, ACTN3, FLRT1, ZSWIM5P2, AC243790.1, MAGEB6, USP17L18, CBLN2, RP11-192B18.1, MUC13

Transcription factor: FOXI2 (forkhead box I2)
